PLPP5 (Homo sapiens): relations recorded in MSigDB transcription factor motif sets

PLPP5 has its expression controlled by ATF6; CEBPA; CEBPB; EBF2; HIF1A; NF1; TEAD1.